Organism: Mus musculus
Source: CellMarker 2.0
Tissue: Prefrontal cortex
Condition: normal

Marker genes (1):
- Pdgfra (platelet derived growth factor receptor, alpha polypeptide): experiment (PMID 31519873)

Cell type: Oligodendrocyte precursor cell, Prefrontal cortex
Cell Ontology: CL:0002453
Papers: Cell type-specific transcriptional programs in mouse prefrontal cortex during adolescence and addiction. Nature communications 2019 (PMID 31519873)
